liver cancer
Mus musculus, Alliance of Genome Resources disease annotations

A hepatobiliary system cancer that is located in the liver.

Identifier: DOID:3571
Synonyms: ca liver - primary; cancer of liver; hepatic cancer; malignant hepato-biliary neoplasm; malignant neoplasm of liver; malignant neoplasm of liver, not specified as primary or secondary
Parent terms: is a hepatobiliary system cancer; is a endocrine gland cancer; is a Liver Neoplasms
Child terms with annotated genes: liver carcinoma (531); hepatoblastoma (26)
Further genes annotated only to more specific terms: 501
Evidence codes: IEA electronic annotation

Associated genes (66):
- Ces1d (carboxylesterase 1D): marker via orthology, IEA based on Ces1d (Rno)
- Slco2b1 (solute carrier organic anion transporter family, member 2b1): marker via orthology, IEA based on SLCO2B1 (Hsa)
- Vegfa (vascular endothelial growth factor A): marker via orthology, IEA based on VEGFA (Hsa)
- Mir200c (microRNA 200c): marker via orthology, IEA based on MIR200C (Hsa)
- Ccl12 (C-C motif chemokine ligand 12): marker via orthology, IEA based on CCL2 (Hsa)
- Ccl2 (C-C motif chemokine ligand 2): marker via orthology, IEA based on CCL2 (Hsa)
- Rictor (RPTOR independent companion of MTOR, complex 2): marker via orthology, IEA based on RICTOR (Hsa)
- Pmp22 (peripheral myelin protein 22): marker via orthology, IEA based on Pmp22 (Rno)
- Acot12 (acyl-CoA thioesterase 12): implicated via orthology, IEA based on Acot12 (Rno)
- Cks1b (CDC28 protein kinase 1b): implicated via orthology, IEA based on CKS1 (Sce)
- Ces1g (carboxylesterase 1G): marker via orthology, IEA based on Ces1d (Rno)
- Mir223 (microRNA 223): marker via orthology, IEA based on MIR223 (Hsa)
- Cxcl12 (C-X-C motif chemokine ligand 12): marker via orthology, IEA based on CXCL12 (Hsa)
- Gpt (glutamic pyruvic transaminase, soluble): marker via orthology, IEA based on GPT (Hsa)
- Dmd (dystrophin, muscular dystrophy): marker via orthology, IEA based on Dmd (Rno)
- Cks2 (CDC28 protein kinase regulatory subunit 2): implicated via orthology, IEA based on CKS1 (Sce)
- Fgfr1 (fibroblast growth factor receptor 1): marker via orthology, IEA based on FGFR1 (Hsa)
- Slco1b2 (solute carrier organic anion transporter family, member 1b2): marker via orthology, IEA based on SLCO1B1 (Hsa)
- Ikbkb (inhibitor of kappaB kinase beta): implicated via orthology, IEA based on IKBKB (Hsa)
- Tgfbr2 (transforming growth factor, beta receptor II): marker via orthology, IEA based on Tgfbr2 (Rno)
- Mir494 (microRNA 494): implicated via orthology, IEA based on MIR494 (Hsa)
- Ccnd1 (cyclin D1): marker via orthology, IEA based on Ccnd1 (Rno)
- Mir148b (microRNA 148b): implicated via orthology, IEA based on MIR148B (Hsa)
- Slc3a2 (solute carrier family 3 (activators of dibasic and neutral amino acid transport), member 2): marker via orthology, IEA based on Slc3a2 (Rno)
- Slc7a5 (solute carrier family 7 (cationic amino acid transporter, y+ system), member 5): marker via orthology, IEA based on Slc7a5 (Rno)
- Ccnd2 (cyclin D2): marker via orthology, IEA based on CCND2 (Hsa) | implicated via orthology, IEA based on CCND2 (Hsa)
- Il10 (interleukin 10): marker via orthology, IEA based on IL10 (Hsa)
- Mpl (Mpl proto-oncogene, thrombopoietin receptor): marker via orthology, IEA based on MPL (Hsa)
- Syt13 (synaptotagmin XIII): marker via orthology, IEA based on Syt13 (Rno)
- Rnf43 (ring finger protein 43): marker via orthology, IEA based on RNF43 (Hsa)
- Ccng1 (cyclin G1): implicated via orthology, IEA based on CCNG1 (Hsa)
- Serpina10 (serine (or cysteine) peptidase inhibitor, clade A (alpha-1 antiproteinase, antitrypsin), member 10): marker via orthology, IEA based on Serpina10 (Rno)
- Slit2 (slit guidance ligand 2): marker via orthology, IEA based on Slit2 (Rno)
- Fosl2 (fos-like antigen 2): implicated via orthology, IEA based on FOSL2 (Hsa)
- Src (src proto-oncogene, non-receptor tyrosine kinase): marker via orthology, IEA based on SRC (Hsa)
- Ddr2 (discoidin domain receptor family, member 2): implicated via orthology, IEA based on DDR2 (Hsa)
- Mir141 (microRNA 141): marker via orthology, IEA based on MIR141 (Hsa)
- Gpt2 (glutamic pyruvate transaminase (alanine aminotransferase) 2): marker via orthology, IEA based on GPT2 (Hsa)
- Fbxw7 (F-box and WD-40 domain protein 7): marker via orthology, IEA based on FBXW7 (Hsa)
- Iqsec1 (IQ motif and Sec7 domain 1): implicated via orthology, IEA based on IQSEC1 (Hsa)
- Xrcc1 (X-ray repair complementing 1): marker via orthology, IEA based on XRCC1 (Hsa)
- Mir200b (microRNA 200b): marker via orthology, IEA based on MIR200B (Hsa)
- Chd4 (chromodomain helicase DNA binding protein 4): implicated via orthology, IEA based on CHD4 (Hsa)
- Hmbs (hydroxymethylbilane synthase): marker via orthology, IEA based on Hmbs (Rno)
- Nras (Nras proto-oncogene, GTPase): implicated via orthology, IEA based on NRAS (Hsa)
- Ccne1 (cyclin E1): marker via orthology, IEA based on Ccne1 (Rno)
- Pole (polymerase (DNA directed), epsilon): implicated via orthology, IEA based on POL2 (Sce)
- Pcna (proliferating cell nuclear antigen): marker via orthology, IEA based on Pcna (Rno)
- Ikbkg (inhibitor of kappaB kinase gamma): implicated via orthology, IEA based on IKBKG (Hsa)
- Chuk (conserved helix-loop-helix ubiquitous kinase): implicated via orthology, IEA based on CHUK (Hsa)
- Cxcr4 (C-X-C motif chemokine receptor 4): implicated via orthology, IEA based on CXCR4 (Hsa)
- Jak2 (Janus kinase 2): marker via orthology, IEA based on JAK2 (Hsa), Jak2 (Rno)
- Braf (B-Raf proto-oncogene, serine/threonine kinase): implicated via orthology, IEA based on BRAF (Hsa), Braf (Rno)
- Gpc3 (glypican 3): marker via orthology, IEA based on GPC3 (Hsa)
- Map2k7 (mitogen-activated protein kinase kinase 7): marker via orthology, IEA based on MAP2K7 (Hsa)
- Il2 (interleukin 2): implicated via orthology, IEA based on IL2 (Hsa)
- Setd2 (SET domain containing 2): marker via orthology, IEA based on SETD2 (Hsa)
- Errfi1 (ERBB receptor feedback inhibitor 1): marker via orthology, IEA based on Errfi1 (Rno)
- Smad4 (SMAD family member 4): marker via orthology, IEA based on SMAD4 (Hsa)
- Mir155 (microRNA 155): marker via orthology, IEA based on MIR155 (Hsa)
- Cks1brt (CDC28 protein kinase 1b, retrogene): implicated via orthology, IEA based on CKS1 (Sce)
- Cd44 (CD44 antigen): marker via orthology, IEA based on CD44 (Hsa)
- Mre11a (MRE11A homolog A, double strand break repair nuclease): implicated via orthology, IEA based on MRE11 (Sce)
- Daxx (Fas death domain-associated protein): implicated via orthology, IEA based on DAXX (Hsa)
- Dock6 (dedicator of cytokinesis 6): implicated via orthology, IEA based on DOCK6 (Hsa)
- Ddr1 (discoidin domain receptor family, member 1): implicated via orthology, IEA based on DDR1 (Hsa)
